Organism: Rattus norvegicus
Source: miEAA, miRBase Seed family mature

microRNAs (2):
rno-miR-215, rno-miR-192-5p

microRNA set: UGACCUA
